Bone Diseases
Homo sapiens, DisGeNET, all sources

UMLS: C0005940
Class: Disease or Syndrome

Score 0.3 or more (10):
JAG1, BMP2, ESR1, MMP2, TRPV4, ALDH7A1, CDKN2A, LTBP3, TGFBR2, SLC39A13

Score 0.1 to 0.3 (11):
- CCN2 (cellular communication network factor 2)
- NPR3 (natriuretic peptide receptor 3)
- RUNX2 (RUNX family transcription factor 2)
- IL6 (interleukin 6)
- TNFRSF11B (TNF receptor superfamily member 11b)
- PTH (parathyroid hormone)
- TNF (tumor necrosis factor)
- FGF23 (fibroblast growth factor 23)
- TNFSF11 (TNF superfamily member 11)
- DKK1 (dickkopf Wnt signaling pathway inhibitor 1)
- SOST (sclerostin)

Score below 0.1, mostly text-mined (296):
IL1B, LRP5, VDR, TNFRSF11A, ALPL, SPP1, TNFSF14, BGLAP, CTSK, HGF, CCL3, CLCN7, CTNNB1, ERBB2, FGFR3, CCN1, IL1A, MIP, MMP9, ENPP1, SERPINF1, KL, SEMA3A, ACP5, ALB,
AR, BMP4, BTF3P11, CFTR, COL1A1, CRK, MAPK14, DMD, DMP1, EXT1, EXT2, FRZB, GH1, GIP, GNAS, HIF1A, IFNG, IL11, LRP2, LRP4, PPARG, MAPK1, PTHLH, CCL2, SH3BP2,
TGFB1, WNT1, AIMP2, SQSTM1, ADIPOQ, GRAP2, OPTN, AHSA1, SIRT1, RNF19A, POLDIP2, IL17B, OSTM1, IL20, SMURF1, ADO, MIR21, MIR29B1, MIR29B2, MIR135B, ACVR2A, ADRB2, ACAN, AGER, ALPP,
ANK1, ATHS, B2M, BDNF, BIK, BMP1, BMP6, BMP7, BTK, CALCA, CASR, SERPINH1, TNFSF8, CDKN1A, CEACAM5, CHI3L1, CCR1, CCR5, CRP, CSF1, CSF1R, CSF3, CTNS, CUX1, CYP24A1,
ATN1, DUSP1, TYMP, S1PR3, EGFR, ELF3, ENG, EPHX1, EPO, ETFA, FDPS, FYN, GATA3, GBA1, GCG, GDF2, GFI1, GLO1, GPX1, HBZ, HCRT, HCRTR1, HGD, NR4A1, HPT,
HSPE1, HTR1B, IDUA, IGF1, IGFBP7, IHH, IL1RN, IL3, CXCL8, IL15, IL17A, INPPL1, KLHL27, JAK1, JAK2, KLRB1, KNG1, TNPO1, RPSA, LMNA, LRP1, LRP6, SMAD3, SMAD4, MATN3,
MEN1, MMP1, MMP3, MMP7, MMP13, CD200, RNR2, MUC1, NFE2L2, NFIL3, NFKB2, NGF, NINJ1, NNAT, NOTCH2, YBX1, ROR2, OAS3, CLDN11, P2RX7, ABCB1, SERPINA1, PIK3CA, PIK3CB, PIM1,
PIK3CD, PIK3CG, PIN1, PLS3, PLXNB1, MAPK8, MAP2K1, MAP2K7, PTPRA, PTX3, RELA, REN, RGS10, RGS12, RHO, RORA, SCT, CCL5, CCL20, CX3CL1, SDC1, CXCL12, SFRP2, PMEL, SLC13A1,
SLC20A2, SLPI, SOAT1, SPARC, SPTBN1, STAT3, VAMP1, SYT1, TLR4, TPH1, TRAF3, TRPS1, VCP, VEGFA, BEST1, WNT5A, XBP1, ZFP36, LRP8, CXCR4, NRIP1, TNFSF10, TNFRSF6B, IL32, MSC,
SART3, MELK, MVP, SCO2, TCIRG1, KLF2, GPNMB, CRTAP, SEMA4D, POSTN, GNA13, CCL27, HPSE, SMR3B, CORO1A, PTP4A3, MGLL, TPX2, TBC1D9, MACF1, SLC39A14, CLCF1, ATP6V0A2, LEMD3, ASF1A,
SOSTDC1, WWTR1, ATRNL1, SND1, B3GAT1, PDLIM3, SNX10, PKN3, ZDHHC9, CRBN, ZBTB7A, WNT4, DGCR8, NAT10, HES6, ANKH, SPHK2, MEPE, SLC12A9, PNPLA2, RPTOR, NCOA5, PRDM16, P3H1, GORASP1,
WNK1, MAPKAP1, LRRK1, ASRGL1, COASY, ASCC2, WNT3A, GORAB, TRIM9, SP7, CD200R1, AMER1, ANO5, HES5, MIR214, MIR22, MIR296, MIR30C1, MIR30C2, MIR660, HOXC-AS3
